Organism: Homo sapiens
Source: miEAA, NPInter mature

microRNAs (34):
- hsa-miR-124-3p
- hsa-miR-1286
- hsa-miR-1297
- hsa-miR-140-3p
- hsa-miR-144-3p
- hsa-miR-145-3p
- hsa-miR-16-1-3p
- hsa-miR-16-2-3p
- hsa-miR-192-3p
- hsa-miR-195-3p
- hsa-miR-197-3p
- hsa-miR-199a-3p
- hsa-miR-199b-3p
- hsa-miR-2115-3p
- hsa-miR-26a-2-3p
- hsa-miR-26b-3p
- hsa-miR-342-3p
- hsa-miR-374b-3p
- hsa-miR-488-3p
- hsa-miR-491-3p
- hsa-miR-493-3p
- hsa-miR-506-3p
- hsa-miR-508-3p
- hsa-miR-513c-5p
- hsa-miR-514b-3p
- hsa-miR-5195-3p
- hsa-miR-548c-3p
- hsa-miR-548u
- hsa-miR-551b-3p
- hsa-miR-556-3p
- hsa-miR-642a-5p
- hsa-miR-877-3p
- hsa-miR-888-3p
- hsa-miR-941

microRNA set: P4HA1
